# Ano6

Organism: Mus musculus
Source: miEAA, miRTarBase mature

microRNAs (2):
- mmu-miR-190a-5p
- mmu-miR-541-5p
